# paroxetine

Organism: Homo sapiens
Source: Harmonizome dataset Guide to Pharmacology Chemical Ligands of Receptors
Set type: ligand (chemical)
Association: receptor-ligand (chemical) associations by expert curation
Measurement: association by literature curation

A benzodioxole that consists of piperidine bearing 1,3-benzodioxol-5-yloxy)methyl and 4-fluorophenyl substituents at positions 3 and 4 respectively; the (3S,4R)-diastereomer. Highly potent and selective 5-HT uptake inhibitor that binds with high affinity to the serotonin transporter (Ki = 0.05 nM). Ki values are 1.1, 350 and 1100 nM for inhibition of [3H]-5-HT, [3H]-l-NA and [3H]-DA uptake respectively. Displays minimal affinity for alpha1-, alpha2- or beta-adrenoceptors, 5-HT2A, 5-HT1A, D2 or H1 receptors at concentrations below 1000 nM, however displays weak affinity for muscarinic ACh receptors (Ki = 42 nM). Antidepressant and anxiolytic in vivo. (Chemical Entities of Biological Interest Ontology, CHEBI_7936)

Genes (1):
SLC6A4

Link: http://www.guidetopharmacology.org/GRAC/LigandDisplayForward?ligandId=4790
